decreased circulating phosphate level
Rattus norvegicus, Rat Genome Database, Mammalian Phenotype annotations

abnormally low concentrations of phosphates in the circulating blood

Identifier: MP:0000198
Synonyms: hypophosphataemia; hypophosphatemia; reduced circulating phospate level
Parent terms: is a abnormal circulating phosphate level; is a decreased phosphate level; is a decreased circulating mineral level

Genes whose perturbation gives this phenotype (1):
- Csf1r (colony stimulating factor 1 receptor): PMID:30249809
